Organism: Homo sapiens
Source: Enrichr library Rummagene signatures
Set type: gene sets mined from supplementary tables of open-access papers
Resource: https://rummagene.com/

Labelled up (86):
ACTN1, ADI1, ALDH1A1, ALDH2, ALOX5, ANXA4, ANXA6, ATP6V1E1, BCL2, CCDC86, CD34, CD47, CD59, CDKN1B, COPS2, CPT1A, CRIP1, CSRP1, CSTB, CTSB, DBNL, DGLUCY, DYNLL1, EIF2S2, FNBP1,
FSCN1, FTH1, FTL, GBP1, GBP2, GBP3, GLUL, GOLGA3, GSN, GYG1, H1-0, IMPDH1, ITGB2, KGD4, LRRFIP1, LZTFL1, MAPK8IP3, MRPL49, MSN, MTMR14, NAMPT, NDUFC2, NDUFC2-KCTD14, NHERF1, NME4,
PDXK, PFDN2, PIK3R4, PLAA, PLPBP, PNKP, PPP1R14B, PPP4R3A, PRDX1, PSMA3, PSMB9, PSMD2, PSMD9, PTPN6, REL, RNASEH2C, SBF1, SCAMP1, SCP2, SEC24D, SETD3, SNX12, SNX27, TARS1, TBCA,
TLN1, TMSB4X, TPM4, TST, TXLNA, VARS1, WAPL, WASF1, YWHAG, ZC3H13, ZNF207

Set: PMC9712105-41375 2022 1726 MOESM2 ESM.xlsx-S8 Proteins Up In resistant-Unnamed 1
Study: PMC9712105
